PMC9616467-DataSheet2.xlsx-7th Up pathways-Unnamed 4
Homo sapiens, Enrichr library Rummagene signatures

Study: PMC9616467
Set type: gene sets mined from supplementary tables of open-access papers
Resource: https://rummagene.com/

Labelled up (559):
ABAT ABCB10 ABCC2 ABCG2 ACAA2 ACADSB ACAT1 ACMSD ACO1 ACOX2 ACP1 ACSL5 ACSM3 ACSS1 ACSS3 ADA ADK ADORA2A ADRA1B AGK AGPAT2 AGPAT5 AGTR1 AGTR2 AGXT2
AK5 AKR1A1 AKT1 ALDH1A1 ALDH2 ALDH3A2 ALDH4A1 ALDH7A1 ALDOB ALG1 ALG1L2 ALG5 ALG6 ALG8 AMACR AMD1 AMDHD1 AP1S3 AP2A2 AP3M2 AP3S1 AP4S1 APOA1 ARPC1A ARPC2
ARPC4 ASAH1 ASAH2 ASS1 ATG5 ATG7 ATP12A ATP1A1 ATP1B1 ATP1B3 ATP2A2 ATP5F1A ATP5MC1 ATP5PB ATP6AP1 ATP6V0A1 ATP6V1A ATP6V1B2 ATP6V1E1 ATP6V1G1 ATP6V1H AURKA AVPR2 B3GALNT1 B3GAT2
B3GNT5 B4GALT4 B4GALT6 BBOX1 BCKDHB BDH1 BET1L BIRC2 BLVRA BMP6 BPGM BPNT1 BRD2 C1GALT1 C1GALT1C1 CACYBP CALD1 CARS1 CASP3 CASP7 CAV1 CAV2 CAV3 CCNB2 CCND2
CCNG1 CD44 CD82 CD99 CDC20 CDC42 CDH1 CDK6 CDS1 CDS2 CFLAR CHMP5 CKB CLDN1 CLDN10 CLDN5 CLN5 CLTA CLTC COL1A2 COL3A1 COQ3 COQ5 COQ6 COQ7
COX6C COX7A2L COXFA4 CPT2 CREB3L2 CRHR2 CRK CRLS1 CSF1R CSGALNACT2 CSNK1A1 CTH CTNNA3 CTNNBL1 CTSL CTSV CTSZ CXCL12 CXCL14 CXCR4 CYCS CYP39A1 CYP51A1 DAD1 DARS1
DBT DCN DCPS DDC DDO DERA DHFR DHFR2 DHX15 DIS3 DLAT DLD DPYS DSE DTX3L DTYMK DUSP1 DUSP3 DUT EDNRA EDNRB EIF4E EIF4E2 EIF4EBP1 ELOC
ELOVL5 ENO1 ENO2 ENOPH1 ENPEP ERCC8 EREG EXOSC3 EXT1 EXTL2 EZR F2 F2RL2 FABP1 FABP2 FABP3 FABP5 FABP5P3 FADS1 FAH FAS FBP1 FBXW11 FGF14 FOS
FUCA1 FZD3 GABRA1 GALNS GALNT11 GALNT18 GALNT3 GART GATM GBE1 GCH1 GDA GDF5 GHR GJA1 GMPR GNAL GNAS GNPDA1 GNS GOT1 GPAM GPD1 GPD1L GPI
GRPR GSN GSTK1 GSTO1 GSTT1 GSTZ1 GTF2A2 GTF2B GTF2E2 GTF2F2 GTF2H3 GTSE1 GUCY1B1 GUSB GYS2 HAAO HACD1 HADHB HAGH HAO1 HDAC1 HEXA HGD HHIP HIBADH
HIBCH HIF1A HLCS HMBS HMGCS1 HMMR HMOX1 HNMT HPD HPGDS HPRT1 HS3ST1 HSD11B1 HSD17B2 HSD3B7 HSP90AA1 HSP90AA4P HSP90B1 HSP90B2P HSPA8 HSPA9 HSPD1 IARS1 IDH1 IGSF5
IL15 IL20RA IL7R IMPA1 INPP5A INPP5B INPP5E IPMK IQGAP1 ITGB6 ITPK1 JAG1 JAK1 JAM2 KCNMB1 KCNMB2 LAMP1 LAPTM4A LDHA LDHB LGMN LIPT1 LRP2 LRP5 LSM3
LSM5 LTA4H LY96 MAD2L1 MAD2L2 MAGOH MAN2B2 MANBA MAP2K4 MAP2K5 MAPK11 MAT1A MCEE MCM6 MDH1 MDH2 MGLL MGST1 MLH1 MNAT1 MPG MRE11 MSH6 MSMO1 MTAP
MTERF1 MTHFS MYD88 MYH15 MYL12A MYL12B MYL2 MYLK NAMPT NANS NARS1 NARS2 NCBP2 NCBP2L NCKAP1 NDUFA10 NDUFA5 NDUFA9 NDUFAB1 NDUFB8 NDUFS1 NDUFS3 NDUFV3 NPC1 NPL
NPY2R NRAS NSDHL NUDT2 OAT OTC OXSM P4HA2 PAFAH1B1 PAH PAICS PANK3 PARP1 PARVA PARVB PCNA PDE6D PDGFD PDHA1 PDHB PDSS1 PGD PGK1 PI4KA PIGM
PIP5K1B PLA2G12B PLG PLK1 PLN PLPP1 PLRG1 POLE2 POLR1C POLR2H POLR2K POMT1 PPA1 PPA2 PPAT PPM1A PPP1CB PPP2CA PPP2R5A PPP2R5C PPP3R1 PRIM2 PRKAA1 PRKAB2 PRKAG2
PRKAR1A PRKCD PRPF19 PRPF6 PRPS1 PRPS2 PSAP PSAT1 PSEN1 PSEN2 PSMA1 PSMA2 PSMA3 PSMA4 PSMA5 PSMA6 PSMB1 PSMB2 PSMB3 PSMB7 PSMC1 PSMC3 PSMD1 PSMD6 PSME3
PTGFR PTTG1 PTTG2 PTTG3P RAB11A RAB11B RAB3B RAB4A RAMP3 RAP1B RAP1BL RARS1 RBMX RDH10 RDH12 RELN RFC2 RFC4 RHOA RHOQ RIPK1 RPA3 RPL3 RPL5 RPN1
RPN2 RPS21 RRM2 SCARB2 SDC2 SDC4 SDHA SDHB SDHD SETDB2 SGMS1 SGO1 SH3GLB1 SHISA5 SHMT1 SIAH1 SIKE1 SKIC8 SKP1 SLC25A4 SLC25A5 SMPD3 SMS SNAP29 SNF8
SNRPA1 SNRPB SNRPB2 SNRPC SNRPD1 SNRPD3 SOCS1 SPDYA SPP1 SPRED2 SPTLC1 SRP54 SRP9 ST6GAL1 STMN1 STT3B STX19 STX7 SUCLG1 SV2C TAF9 TALDO1 TARS1 TAT TBP
TDO2 TGFBR1 THBS4 TKT TLR5 TNFRSF11B TNFSF10 TOLLIP TPH2 TPI1 TPM1 TRIM37 TSPO TUSC3 TXNDC12 TXNRD2 TXNRD3 TYMS UBE2D1 UBE2G1 UBE2I UBE2L3 UBE2L5 UBE2Z UCK1
UGDH UGT1A1 UMPS UNG UPB1 UPP1 UQCRB UQCRC1 UQCRC2 UROD UROS VAMP2 VAMP4 VAV3 VCAM1 VDAC1 VDAC2 VDAC3 VEGFC VEGFD VIPR2 VPS36 VPS45 VTA1 VTI1B
VTN WARS1 WASF3 WEE1 XRCC2 YARS2 YWHAB YWHAZ ZMAT2
